Organism: Homo sapiens
Source: Human Protein Atlas

Genes (115):
ADAP2, ADORA3, AIF1, ALOX5AP, ALPL, APBB1IP, ARHGAP11A, ARL11, ATP6V1B2, C1orf162, C1QA, C1QB, C1QC, C3AR1, CCR1, CD14, CD163, CD300C, CD33, CD68, CD86, CEACAM4, CLEC4E, CLEC5A, CLP1,
CPSF3, CRYBB1, CSF1R, CYBB, DDOST, EBI3, F13A1, FAM177B, FCER1G, FCGR1A, FCGR2A, FCGR3A, FGD2, FLT3, FPR1, FPR2, FPR3, GBA1, GPR34, GPR82, HAUS1, HAVCR2, HCK, HCLS1, HK3,
HMOX1, IKBKG, IL10, IL1R2, ITGB2, KCNE1, LAPTM5, LILRA1, LILRA2, LILRA5, LILRA6, LRRC25, LY86, LYZ, MAFB, MCEMP1, MCOLN1, MNDA, MRC1, MS4A4A, MS4A6A, MS4A7, MSR1, NCF2, NLRC4,
NPTX2, RD3, RETN, RGS18, RNASE2, RNASE6, S100A9, SCIMP, SERPINA3, SIGLEC10, SIGLEC11, SIGLEC12, SIGLEC14, SIGLEC16, SIGLEC7, SIGLEC9, SIRPB2, SLA, SLC11A1, SLC31A2, SLC7A7, SLCO2B1, SMAP2, SPI1, SSH2,
STAB1, SULT1B1, TFEC, TIPE2, TLR8, TMEM150B, TMEM236, TMEM86A, TMIGD3, TPP1, TREM2, TTPAL, TYROBP, VPS33A, VSIG4

Gene class: Prostate - Macrophages (cell type enriched in tissue)
